H4C5 (Homo sapiens): relations recorded in curated interaction databases (part 3 of 3)

H4C5 interacts with RPL10A (BioGRID) [PMID 30804502]; RPL11 (BioGRID) [PMID 30804502]; RPL12 (BioGRID) [PMID 30804502]; RPL13 (BioGRID) [PMID 30804502]; RPL13A (BioGRID) [PMID 30804502]; RPL14 (BioGRID) [PMID 30804502]; RPL15 (BioGRID) [PMID 30804502]; RPL17 (BioGRID) [PMID 30804502]; RPL18 (BioGRID) [PMID 30804502]; RPL18A (BioGRID) [PMID 30804502]; RPL19 (BioGRID) [PMID 30804502]; RPL21 (BioGRID) [PMID 30804502]; RPL22 (BioGRID) [PMID 30804502]; RPL23 (BioGRID) [PMID 30804502]; RPL23A (BIND/BioGRID) [PMID 15688037, 30804502]; RPL24 (BioGRID) [PMID 22863883, 30804502]; RPL26 (BioGRID) [PMID 30804502]; RPL27 (BioGRID) [PMID 30804502]; RPL27A (BioGRID) [PMID 30804502]; RPL28 (BioGRID) [PMID 30804502]; RPL29 (BioGRID) [PMID 30804502]; RPL3 (BioGRID) [PMID 30804502]; RPL31 (BioGRID) [PMID 30804502]; RPL32 (BioGRID) [PMID 30804502]; RPL34 (BioGRID) [PMID 30804502].
H4C5 interacts with RPL35 (BioGRID) [PMID 30804502]; RPL35A (BioGRID) [PMID 30804502]; RPL36 (BioGRID) [PMID 30804502]; RPL36A (BioGRID) [PMID 30804502]; RPL38 (BioGRID) [PMID 30804502]; RPL39 (BIND) [PMID 15688035]; RPL4 (BioGRID) [PMID 30804502]; RPL5 (BioGRID) [PMID 30804502]; RPL6 (BioGRID) [PMID 30598506, 30804502]; RPL7 (BioGRID) [PMID 30804502]; RPL7A (BioGRID) [PMID 30804502]; RPL7L1 (BioGRID) [PMID 30804502]; RPL8 (BioGRID) [PMID 30804502]; RPLP1 (BioGRID) [PMID 30804502]; RPLP2 (BioGRID) [PMID 30804502]; RPN1 (BioGRID) [PMID 30804502]; RPN2 (BioGRID) [PMID 30804502, 34079125]; RPP38 (BioGRID) [PMID 30804502]; RPRD1B (BioGRID) [PMID 27248496, 30804502]; RPRD2 (BioGRID) [PMID 30804502]; RPS10 (BioGRID) [PMID 30804502]; RPS11 (BioGRID) [PMID 30804502]; RPS12 (BioGRID) [PMID 30804502]; RPS13 (BioGRID) [PMID 30804502]; RPS14 (BioGRID) [PMID 30804502].
H4C5 interacts with RPS15 (BioGRID) [PMID 33961781]; RPS16 (DIP) [PMID 26751069]; RPS17 (BioGRID) [PMID 30804502]; RPS18 (BioGRID) [PMID 30804502]; RPS19 (BioGRID) [PMID 30804502]; RPS2 (BioGRID) [PMID 30804502]; RPS20 (BioGRID) [PMID 30804502]; RPS23 (BioGRID) [PMID 30804502]; RPS25 (BioGRID) [PMID 30804502]; RPS27A (IntAct/BioGRID) [PMID 24502978, 30021884, 30804502]; RPS28 (BioGRID) [PMID 30804502]; RPS3A (IntAct/BioGRID) [PMID 30021884, 30804502]; RPS4X (BioGRID) [PMID 30804502]; RPS5 (BioGRID) [PMID 30804502]; RPS6 (BioGRID) [PMID 30804502]; RPS6KA3 (IntAct/BioGRID) [PMID 31980649]; RPS6KA5 (BioGRID) [PMID 15010469]; RPS7 (BioGRID) [PMID 30804502]; RPS8 (BioGRID) [PMID 30804502]; RRBP1 (BioGRID) [PMID 27248496, 30804502]; RREB1 (BioGRID) [PMID 30804502]; RRM2B (BIND) [PMID 15765097]; RRP1 (BioGRID) [PMID 27248496, 30804502]; RRP12 (BioGRID) [PMID 27248496, 30804502]; RRP15 (BioGRID) [PMID 30804502].
H4C5 interacts with RRP1B (IntAct/BioGRID) [PMID 19710015, 30804502]; RRP7A (BioGRID) [PMID 30804502]; RRP8 (BioGRID) [PMID 30804502]; RRP9 (BioGRID) [PMID 30804502]; RSF1 (BioGRID) [PMID 28855339, 35831314]; RSL1D1 (BioGRID) [PMID 30804502]; RSL24D1 (BioGRID) [PMID 30804502]; RSRC1 (BioGRID) [PMID 30804502]; RTCB (BioGRID) [PMID 27248496, 30804502]; RTN1 (BioGRID) [PMID 33961781]; RTRAF (BioGRID) [PMID 27248496]; RUFY1 (BioGRID) [PMID 36282215]; RUNX1 (BioGRID) [PMID 30804502]; RUVBL1 (IntAct/BioGRID) [PMID 24463511, 29643506, 30804502]; RUVBL2 (IntAct/BioGRID) [PMID 24463511, 29643506, 30804502, 35271311]; RYBP (BioGRID) [PMID 30804502]; SAFB (BioGRID) [PMID 30804502]; SAFB2 (BioGRID) [PMID 30804502]; SAMD1 (BioGRID) [PMID 30804502]; SAMD4A (BioGRID) [PMID 30804502]; SAP130 (BioGRID) [PMID 30804502]; SAP18 (BioGRID) [PMID 30804502]; SAP30 (BioGRID) [PMID 30804502]; SAP30BP (BioGRID) [PMID 30804502]; SAP30L (BioGRID) [PMID 30804502].
H4C5 interacts with SAR1A (BioGRID) [PMID 35844135]; SART1 (BioGRID) [PMID 30804502]; SCAF1 (BioGRID) [PMID 30804502]; SCAF11 (BioGRID) [PMID 30804502]; SCAF4 (BioGRID) [PMID 30804502]; SCARA5 (BIND) [PMID 15765097]; SCD (BioGRID) [PMID 30804502]; SCHIP1 (BIND) [PMID 15688037]; SCML2 (BioGRID) [PMID 27248496, 30804502]; SDCBP (BioGRID) [PMID 30804502]; SEC22B (BioGRID) [PMID 30804502]; SEC23A (BioGRID) [PMID 22863883]; SEC24C (BioGRID) [PMID 27248496]; SEC61B (BioGRID) [PMID 30804502]; SEC63 (BIND) [PMID 15688035]; SEH1L (BioGRID) [PMID 30804502]; SENP2 (BioGRID) [PMID 29969578]; SENP3 (BioGRID) [PMID 30804502]; SEPTIN7 (BioGRID) [PMID 27248496]; SET (BioGRID) [PMID 11163245]; SETD1A (BioGRID) [PMID 27248496]; SETD2 (BioGRID) [PMID 30804502]; SETD7 (BioGRID) [PMID 11779497, 15525938]; SETDB1 (IntAct/BioGRID) [PMID 11959841, 32814053]; SETX (BioGRID) [PMID 30804502].
H4C5 interacts with SF1 (BioGRID) [PMID 22863883, 30804502]; SF3A1 (BioGRID) [PMID 30804502]; SF3A2 (BioGRID) [PMID 30804502]; SF3A3 (BioGRID) [PMID 30804502]; SF3B1 (BioGRID) [PMID 30804502]; SF3B2 (BioGRID) [PMID 30804502]; SF3B3 (IntAct/BioGRID) [PMID 24502978, 30804502]; SF3B4 (BioGRID) [PMID 30804502]; SF3B5 (BioGRID) [PMID 30804502]; SFMBT1 (IntAct/BioGRID) [PMID 17599839, 30804502]; SFPQ (BioGRID) [PMID 30804502]; SFSWAP (BioGRID) [PMID 30804502]; SGF29 (BioGRID) [PMID 30804502]; SGK1 (BIND) [PMID 15688035]; SHANK1 (IntAct/BioGRID) [PMID 30021884]; SHMT1 (BioGRID) [PMID 22863883]; SHMT2 (BioGRID) [PMID 22658674]; SHPRH (IntAct/BioGRID) [PMID 28514442, 31434570, 33961781]; SHQ1 (BIND) [PMID 15688037]; SIAH1 (IntAct/BioGRID) [PMID 25416956]; SIN3A (BioGRID) [PMID 27248496, 30804502]; SIN3B (BioGRID) [PMID 30804502]; SINHCAF (BioGRID) [PMID 22865885, 30804502]; SIRT1 (BIND) [PMID 15469825]; SIRT2 (IntAct) [PMID 21081649].
H4C5 interacts with SIRT3 (BioGRID) [PMID 31108370]; SIRT6 (BioGRID) [PMID 33961781, 34244565]; SIRT7 (BioGRID) [PMID 16618798, 30804502]; SIX2 (BioGRID) [PMID 30804502]; SIX4 (BioGRID) [PMID 30804502]; SKI (BioGRID) [PMID 30804502]; SKIL (BioGRID) [PMID 30804502]; SKOR1 (IntAct) [PMID 24502978]; SKP1 (BioGRID) [PMID 27248496, 30804502]; SLC16A11 (IntAct) [PMID 28666119]; SLC25A3 (BioGRID) [PMID 30804502]; SLC25A4 (BioGRID) [PMID 30804502]; SLC25A5 (IntAct/BioGRID) [PMID 24502978, 30804502]; SLC25A6 (BioGRID) [PMID 30804502]; SLC27A2 (BioGRID) [PMID 30804502]; SLC27A4 (BioGRID) [PMID 30804502]; SLC37A1 (BIND) [PMID 15345777]; SLC7A5 (BioGRID) [PMID 30804502]; SLF1 (BioGRID) [PMID 30804502]; SLF2 (BioGRID) [PMID 30804502]; SLFN11 (BioGRID) [PMID 33536335]; SLFN5 (BioGRID) [PMID 30804502]; SLTM (BioGRID) [PMID 30804502]; SLX9 (BioGRID) [PMID 30804502]; SMAD4 (BioGRID) [PMID 30804502].
H4C5 interacts with SMARCA4 (BioGRID) [PMID 17274598, 30804502]; SMARCA5 (IntAct/BioGRID) [PMID 11691835, 16917504, 27248496, 30804502]; SMARCB1 (IntAct/BioGRID) [PMID 27248496, 30804502, 31759698]; SMARCC1 (BioGRID) [PMID 30804502]; SMARCD1 (BioGRID) [PMID 27248496]; SMARCE1 (BioGRID) [PMID 30804502]; SMC1A (BioGRID) [PMID 30804502]; SMC2 (BioGRID) [PMID 30804502]; SMC4 (BioGRID) [PMID 27248496]; SMCHD1 (BioGRID) [PMID 27248496, 30804502]; SMN1 (BioGRID) [PMID 19928837, 30804502]; SMN2 (BioGRID) [PMID 19928837, 30804502]; SMNDC1 (BioGRID) [PMID 30804502]; SMU1 (BioGRID) [PMID 30804502]; SMYD3 (IntAct/BioGRID) [PMID 24981860]; SNIP1 (BioGRID) [PMID 30804502]; SNRNP200 (BioGRID) [PMID 30804502]; SNRNP27 (BioGRID) [PMID 30804502]; SNRNP40 (BioGRID) [PMID 30804502, 37689310]; SNRNP70 (BioGRID) [PMID 30804502]; SNRPA (BioGRID) [PMID 30804502]; SNRPA1 (BioGRID) [PMID 30804502]; SNRPB2 (BioGRID) [PMID 30804502]; SNRPC (BioGRID) [PMID 30804502]; SNRPD1 (BioGRID) [PMID 30804502].
H4C5 interacts with SNRPD2 (BioGRID) [PMID 30804502]; SNRPD3 (BioGRID) [PMID 27248496, 30804502]; SNRPE (BioGRID) [PMID 30804502]; SNRPF (BIND/BioGRID) [PMID 15616580, 30804502]; SNRPG (BioGRID) [PMID 30804502]; SNRPN (BioGRID) [PMID 27248496, 30804502]; SNU13 (BioGRID) [PMID 30804502]; SNW1 (BioGRID) [PMID 30804502]; SNX3 (BIND) [PMID 15688035]; SOAT1 (BioGRID) [PMID 30804502]; SOAT2 (BIND) [PMID 15616580]; SOD1 (BIND) [PMID 15345777]; SON (BioGRID) [PMID 30804502]; SP1 (BIND/BioGRID) [PMID 15616580, 30804502]; SP110 (BioGRID) [PMID 30804502]; SP2 (BioGRID) [PMID 30804502]; SPCS2 (BioGRID) [PMID 30804502]; SPDL1 (BioGRID) [PMID 30258100]; SPEN (BioGRID) [PMID 30804502]; SPHK1 (IntAct) [PMID 24759103]; SPOP (BioGRID) [PMID 32905556]; SPRTN (BioGRID) [PMID 33567341]; SPTA1 (BioGRID) [PMID 30804502]; SPTAN1 (BioGRID) [PMID 27248496]; SPTBN1 (BioGRID) [PMID 27248496].
H4C5 interacts with SPTY2D1 (BioGRID) [PMID 30804502, 33961781]; SQOR (BioGRID) [PMID 30804502]; SRBD1 (BioGRID) [PMID 30804502]; SRC (BioGRID) [PMID 33961781]; SRCAP (IntAct/BioGRID) [PMID 24463511, 27248496, 30804502]; SREBF1 (BioGRID) [PMID 30804502]; SRFBP1 (BioGRID) [PMID 30804502]; SRP14 (BioGRID) [PMID 30804502]; SRP72 (BioGRID) [PMID 27248496]; SRP9 (BioGRID) [PMID 30804502]; SRPRA (BioGRID) [PMID 30804502]; SRPRB (BioGRID) [PMID 30804502]; SRRM1 (BioGRID) [PMID 30804502]; SRRM2 (BioGRID) [PMID 30804502]; SRRT (BioGRID) [PMID 30804502]; SRSF1 (BioGRID) [PMID 30804502]; SRSF10 (BioGRID) [PMID 30804502]; SRSF11 (BioGRID) [PMID 30804502]; SRSF2 (BioGRID) [PMID 30804502]; SRSF3 (BioGRID) [PMID 30804502]; SRSF4 (BioGRID) [PMID 30804502]; SRSF5 (BioGRID) [PMID 30804502]; SRSF6 (BioGRID) [PMID 30804502]; SRSF7 (BioGRID) [PMID 30804502]; SRSF8 (BioGRID) [PMID 30804502].
H4C5 interacts with SRSF9 (BioGRID) [PMID 30804502]; SS18L2 (BioGRID) [PMID 30804502]; SSB (BioGRID) [PMID 27248496, 35831314]; SSBP1 (IntAct/BioGRID) [PMID 22453275, 27248496]; SSR1 (BioGRID) [PMID 34079125]; SSR3 (BIND/BioGRID) [PMID 15688037, 30804502]; SSRP1 (IntAct/BioGRID) [PMID 21969370, 24463511, 28514442, 30804502, 33961781, 35271311 and 1 more]; STAG2 (BioGRID) [PMID 27248496, 30804502]; STAR (BIND) [PMID 15765097]; STAU1 (BioGRID) [PMID 30948266]; STEEP1 (BioGRID) [PMID 30804502]; STOM (BioGRID) [PMID 30804502]; STT3B (BioGRID) [PMID 30804502]; SUB1 (BioGRID) [PMID 30804502]; SUCO (IntAct/BioGRID) [PMID 30021884]; SUDS3 (BioGRID) [PMID 30804502]; SUMO1 (BioGRID) [PMID 30804502]; SUMO3 (BioGRID) [PMID 30804502]; SUN2 (BioGRID) [PMID 30804502]; SUPT16H (IntAct/BioGRID) [PMID 24463511, 27248496, 28514442, 30804502, 33961781, 35320725 and 1 more]; SUPT20H (BioGRID) [PMID 30804502]; SUPT3H (BioGRID) [PMID 30804502]; SUPT5H (BioGRID) [PMID 30804502]; SUPT6H (BioGRID) [PMID 30804502]; SUPT7L (BioGRID) [PMID 30804502].
H4C5 interacts with SURF6 (BioGRID) [PMID 30804502]; SUZ12 (BioGRID) [PMID 24457600, 27248496, 30804502]; SVIL (IntAct/BioGRID) [PMID 30021884]; SYDE2 (IntAct/BioGRID) [PMID 30021884]; SYF2 (BioGRID) [PMID 30804502]; SYMPK (BioGRID) [PMID 30804502]; SYNCRIP (BioGRID) [PMID 27248496, 30804502]; SYNE3 (BioGRID) [PMID 34079125]; SYNJ1 (BIND) [PMID 15345777]; TADA2A (BioGRID) [PMID 30804502]; TADA2B (BioGRID) [PMID 30804502]; TADA3 (BIND/BioGRID) [PMID 15688037, 30804502]; TAF1 (BioGRID) [PMID 14731392, 20393127, 27248496, 34056863]; TAF10 (BioGRID) [PMID 30804502]; TAF12 (DIP/BioGRID) [PMID 8598932, 30804502]; TAF15 (BioGRID) [PMID 8598932, 30804502]; TAF1A (BioGRID) [PMID 11163245, 15136563]; TAF1B (BioGRID) [PMID 15136563, 17179179]; TAF1C (BioGRID) [PMID 30804502]; TAF1L (BioGRID) [PMID 30804502]; TAF3 (BioGRID) [PMID 17884155]; TAF4 (BioGRID) [PMID 30804502]; TAF5 (BioGRID) [PMID 27248496, 30804502]; TAF5L (BioGRID) [PMID 30804502]; TAF6 (BioGRID) [PMID 27248496, 30804502].
H4C5 interacts with TAF6L (BioGRID) [PMID 30804502]; TAF7 (BioGRID) [PMID 30804502]; TAF9 (DIP/BioGRID) [PMID 8598932, 30804502]; TAF9B (BioGRID) [PMID 30804502]; TAPBP (BioGRID) [PMID 30804502]; TARDBP (BioGRID) [PMID 30804502]; TASOR (BioGRID) [PMID 30804502]; TBC1D1 (BIND) [PMID 15616580]; TBC1D10B (BioGRID) [PMID 27248496]; TBCD (IntAct/BioGRID) [PMID 30021884]; TBK1 (BioGRID) [PMID 37506885]; TBL1X (BIND/BioGRID) [PMID 12628926, 15601853, 30804502]; TBL1XR1 (BIND/BioGRID) [PMID 12628926, 30804502]; TBL2 (BioGRID) [PMID 30804502]; TBL3 (BioGRID) [PMID 30804502]; TBRG1 (BioGRID) [PMID 30804502]; TBX3 (BIND/BioGRID) [PMID 15616580, 30804502]; TBX5 (BioGRID) [PMID 35182466]; TCERG1 (BioGRID) [PMID 30804502]; TCF19 (BioGRID) [PMID 29042441]; TCF20 (BioGRID) [PMID 27248496, 30804502]; TCF3 (BioGRID) [PMID 30804502]; TCF7L2 (BioGRID) [PMID 30804502]; TCOF1 (BioGRID) [PMID 30804502]; TEAD1 (BioGRID) [PMID 30804502].
H4C5 interacts with TEAD3 (BioGRID) [PMID 30804502]; TECR (BioGRID) [PMID 30804502]; TERF1 (BioGRID) [PMID 30804502]; TERF2 (BioGRID) [PMID 30804502]; TERF2IP (IntAct/BioGRID) [PMID 21044950, 30804502]; TET3 (BioGRID) [PMID 30804502]; TEX101 (IntAct/BioGRID) [PMID 30097533]; TFAM (IntAct/BioGRID) [PMID 22453275, 30804502]; TFAP2A (BioGRID) [PMID 30804502]; TFAP2C (BioGRID) [PMID 30804502]; TFAP2D (BioGRID) [PMID 30804502]; TFAP4 (BioGRID) [PMID 30804502]; TFCP2 (BioGRID) [PMID 30804502, 31501420]; TFE3 (BioGRID) [PMID 30804502]; TFEB (BIND/BioGRID) [PMID 15688035, 30804502]; TFF1 (BIND) [PMID 15019994, 15345777]; TFIP11 (BioGRID) [PMID 30804502]; TFPT (BioGRID) [PMID 30804502]; TGFBR2 (BIND/IntAct) [PMID 15688037, 19088080]; TGOLN2 (BioGRID) [PMID 35696571]; THAP1 (BioGRID) [PMID 30804502]; THAP4 (BioGRID) [PMID 30804502]; THAP7 (BioGRID) [PMID 15561719]; THBS3 (BIND) [PMID 15765097]; THEM6 (BioGRID) [PMID 30804502].
H4C5 interacts with THOC1 (BioGRID) [PMID 30804502]; THOC2 (BioGRID) [PMID 30804502]; THOC3 (BioGRID) [PMID 30804502]; THOC5 (BioGRID) [PMID 30804502]; THOC6 (BioGRID) [PMID 30804502]; THOC7 (BioGRID) [PMID 30804502]; THRAP3 (BioGRID) [PMID 30804502]; TICRR (BioGRID) [PMID 30804502]; TIGD2 (BioGRID) [PMID 30804502]; TIGD5 (BioGRID) [PMID 30804502]; TIMM13 (BioGRID) [PMID 27248496, 30804502]; TIMM50 (BioGRID) [PMID 30804502]; TIMM8A (BioGRID) [PMID 30804502]; TIMM8B (BioGRID) [PMID 30804502]; TIMM9 (BioGRID) [PMID 30804502]; TINF2 (BioGRID) [PMID 30804502]; TJP1 (BioGRID) [PMID 27248496]; TKT (BioGRID) [PMID 27248496]; TLE1 (IntAct) [PMID 24596249]; TLE3 (BioGRID) [PMID 28689657]; TLX3 (BioGRID) [PMID 30804502]; TM4SF4 (BIND) [PMID 15688037]; TMA16 (BioGRID) [PMID 30804502]; TMEM109 (BioGRID) [PMID 30804502]; TMEM201 (BioGRID) [PMID 30804502].
H4C5 interacts with TMEM209 (BioGRID) [PMID 30804502]; TMEM214 (BioGRID) [PMID 30804502]; TMEM237 (BioGRID) [PMID 30804502]; TMEM33 (BioGRID) [PMID 30804502]; TMEM41B (BioGRID) [PMID 30804502]; TMEM50B (BIND) [PMID 15345777]; TMF1 (IntAct) [PMID 24502978]; TMOD1 (BioGRID) [PMID 33961781]; TMPO (BioGRID) [PMID 28902428, 30804502]; TMTC3 (BioGRID) [PMID 30804502]; TNF (BIND) [PMID 15688035]; TNFAIP3 (BIND) [PMID 15688035]; TNFRSF10B (BIND) [PMID 15765097]; TNFRSF1A (IntAct) [PMID 14743216]; TNPO2 (BioGRID) [PMID 27248496]; TOMM70 (IntAct) [PMID 36217030]; TONSL (IntAct/BioGRID) [PMID 27248496, 28514442, 30804502, 33961781]; TOP1 (BioGRID) [PMID 30804502]; TOP2A (BioGRID) [PMID 27248496, 30804502, 35271311]; TOP2B (BioGRID) [PMID 30804502]; TOP3A (BioGRID) [PMID 30804502]; TOPBP1 (BIND/BioGRID) [PMID 15688037, 24239288, 30804502]; TOR1AIP1 (BioGRID) [PMID 30804502]; TOX4 (BioGRID) [PMID 30804502]; TP53 (BioGRID) [PMID 32807901].
H4C5 interacts with TP53BP1 (IntAct/DIP/BioGRID) [PMID 16415788, 17190600, 22373579, 23377543, 23760478, 25579814 and 4 more]; TP53INP1 (BIND) [PMID 15765097]; TPT1 (IntAct) [PMID 27607350]; TPX2 (BioGRID) [PMID 30804502]; TRA2A (BioGRID) [PMID 30804502]; TRA2B (BioGRID) [PMID 30804502]; TRAM1 (BioGRID) [PMID 30804502]; TRERF1 (BIND) [PMID 15688035]; TREX1 (BIND/BioGRID) [PMID 15688037, 30804502]; TRIM23 (BioGRID) [PMID 35844135]; TRIM24 (IntAct/DIP/BioGRID) [PMID 21164480, 21531907, 31753913]; TRIM25 (IntAct) [PMID 22810585]; TRIM27 (BioGRID) [PMID 30804502]; TRIM28 (DIP/BioGRID) [PMID 21531907, 30804502, 32402252]; TRIM29 (BioGRID) [PMID 26095369, 26381412]; TRIM31 (BioGRID) [PMID 34650049]; TRIM33 (DIP) [PMID 21531907]; TRIM37 (BioGRID) [PMID 33194618]; TRIM55 (BIND) [PMID 15765097]; TRIM67 (BioGRID) [PMID 36215168]; TRIP12 (BioGRID) [PMID 27248496, 30804502]; TRIP4 (BioGRID) [PMID 27684187]; TRMT112 (BioGRID) [PMID 30804502]; TRRAP (IntAct/BioGRID) [PMID 24463511, 27248496, 30804502]; TSPYL1 (BioGRID) [PMID 27248496].
H4C5 interacts with TSPYL5 (IntAct/BioGRID) [PMID 24981860, 35772497]; TTC1 (BioGRID) [PMID 22863883]; TTF1 (BioGRID) [PMID 30804502]; TTF2 (BioGRID) [PMID 30804502]; TTN (BioGRID) [PMID 30804502]; TUBA1A (BioGRID) [PMID 30804502]; TUBA1C (BioGRID) [PMID 27248496, 35831314]; TUBA3C (IntAct/BioGRID) [PMID 28514442]; TUBA3D (IntAct) [PMID 28514442]; TUBB (BioGRID) [PMID 27248496]; TUBB2A (BioGRID) [PMID 30804502]; TUBB4B (BioGRID) [PMID 27248496, 30804502, 35831314]; TUBB8 (BioGRID) [PMID 30804502]; TUBG1 (BioGRID) [PMID 23443559, 27248496]; TWIST1 (IntAct) [PMID 21983900, 24525235]; U2AF1 (BioGRID) [PMID 27248496, 30804502]; U2AF2 (BioGRID) [PMID 27248496, 30804502]; U2SURP (BioGRID) [PMID 27248496, 30804502]; UBA1 (BioGRID) [PMID 27248496]; UBA52 (IntAct/BioGRID) [PMID 30021884]; UBB (BioGRID) [PMID 30021884]; UBC (BioGRID) [PMID 30021884]; UBE2I (BioGRID) [PMID 14578449, 30804502]; UBE2O (BioGRID) [PMID 36273042]; UBN1 (BioGRID) [PMID 30804502].
H4C5 interacts with UBN2 (BioGRID) [PMID 30804502]; UBP1 (BioGRID) [PMID 30804502]; UBQLN1 (BioGRID) [PMID 27248496]; UBQLN2 (BioGRID) [PMID 30442662]; UBQLN4 (BioGRID) [PMID 27248496, 30804502]; UBR7 (BioGRID) [PMID 30923315, 34786730]; UBTF (BioGRID) [PMID 30804502]; UCHL5 (BioGRID) [PMID 21800051, 30804502]; UFL1 (BioGRID) [PMID 32807901]; UHRF1 (BioGRID) [PMID 30804502]; UIMC1 (BioGRID) [PMID 30804502]; ULBP3 (BIND) [PMID 15688035]; UQCRH (BioGRID) [PMID 30804502]; URB1 (BIND/BioGRID) [PMID 15345777, 30804502]; URB1-AS1 (BIND) [PMID 15345777]; USF1 (BioGRID) [PMID 30804502]; USF2 (BioGRID) [PMID 30804502]; USF3 (IntAct/BioGRID) [PMID 30021884]; USP14 (BioGRID) [PMID 30425250]; USP15 (BioGRID) [PMID 31952546]; USP16 (BioGRID) [PMID 21090589]; USP18 (BioGRID) [PMID 29285303]; USP3 (BioGRID) [PMID 30804502]; USP36 (BioGRID) [PMID 30804502]; USP39 (BioGRID) [PMID 30804502].
H4C5 interacts with USP42 (BioGRID) [PMID 30804502]; USP48 (BioGRID) [PMID 27248496, 33903120]; USP7 (BioGRID) [PMID 27248496, 30804502]; UTP15 (IntAct/BioGRID) [PMID 30021884]; UTP18 (BioGRID) [PMID 30804502]; UTP20 (BioGRID) [PMID 30804502]; UTP4 (BioGRID) [PMID 30804502]; UTRN (BioGRID) [PMID 27248496]; VAMP5 (BioGRID) [PMID 30804502]; VAPA (BioGRID) [PMID 30804502, 35271311]; VAPB (BioGRID) [PMID 30804502]; VARS1 (BioGRID) [PMID 27248496]; VCAM1 (IntAct/BioGRID) [PMID 19738201, 22623428]; VCP (BioGRID) [PMID 35562734]; VCPIP1 (BioGRID) [PMID 30804502]; VEZF1 (BioGRID) [PMID 30804502]; VHL (BIND/BioGRID) [PMID 15688037, 22234250, 30804502]; VIM (BioGRID) [PMID 27248496, 30804502]; VIRMA (BioGRID) [PMID 29507755]; VKORC1 (BioGRID) [PMID 30804502]; VPS72 (IntAct/BioGRID) [PMID 24463511, 30804502]; VRK1 (BioGRID) [PMID 28927264]; VRK2 (BioGRID) [PMID 30804502]; VRK3 (BioGRID) [PMID 28927264, 30804502]; VWF (IntAct/BioGRID) [PMID 30021884].
H4C5 interacts with WAC (BioGRID) [PMID 30804502]; WBP2 (BioGRID) [PMID 27578003]; WDR18 (BioGRID) [PMID 30804502]; WDR19 (BIND) [PMID 15616580]; WDR3 (BioGRID) [PMID 30804502]; WDR33 (BioGRID) [PMID 30804502]; WDR36 (BioGRID) [PMID 30804502]; WDR4 (IntAct/DIP/BioGRID) [PMID 26751069]; WDR43 (BioGRID) [PMID 30804502]; WDR5 (BioGRID) [PMID 24360965, 30804502, 33022573]; WDR75 (BioGRID) [PMID 30804502]; WDR76 (BioGRID) [PMID 27248496, 30804502, 31353912]; WDR77 (IntAct/DIP) [PMID 20951943, 23071334, 26912361]; WDR82 (BioGRID) [PMID 27248496, 30804502]; WDR89 (BioGRID) [PMID 30804502]; WIZ (BioGRID) [PMID 27248496, 30804502, 33961781]; WNK1 (BIND) [PMID 15616580]; WRN (BioGRID) [PMID 30804502]; WRNIP1 (BIND) [PMID 15688035]; WTAP (IntAct/BioGRID) [PMID 29507755, 30804502]; WWP1 (BioGRID) [PMID 35264565]; WWP2 (BioGRID) [PMID 25071155, 31048545]; WWTR1 (BioGRID) [PMID 30804502]; XAB2 (BioGRID) [PMID 30804502]; XPC (IntAct/BioGRID) [PMID 27248496, 28514442, 30804502, 33961781].
H4C5 interacts with XPO1 (BioGRID) [PMID 27248496]; XPO7 (BioGRID) [PMID 22863883]; XRCC1 (BioGRID) [PMID 30804502]; XRCC4 (BioGRID) [PMID 35831314]; XRCC5 (IntAct/BioGRID) [PMID 24463511, 27248496, 30804502]; XRCC6 (IntAct/BioGRID) [PMID 24463511, 27248496, 30804502]; XRN2 (BioGRID) [PMID 30804502]; YAF2 (BioGRID) [PMID 30804502]; YAP1 (BioGRID) [PMID 27684187, 30804502, 31501420]; YARS1 (BioGRID) [PMID 27248496]; YBX1 (BioGRID) [PMID 27248496]; YBX3 (BioGRID) [PMID 35831314]; YEATS2 (BioGRID) [PMID 30804502]; YEATS4 (BioGRID) [PMID 30804502]; YIPF5 (BioGRID) [PMID 30804502]; YLPM1 (BioGRID) [PMID 30804502]; YTHDC1 (BioGRID) [PMID 30804502]; YWHAB (BioGRID) [PMID 27248496]; YWHAE (BioGRID) [PMID 19766566, 20462248]; YWHAG (IntAct) [PMID 32814053]; YWHAQ (BioGRID) [PMID 15161933, 20618440, 27248496]; YWHAZ (IntAct/BioGRID) [PMID 15161933, 19766566, 20618440, 27248496]; YY1 (IntAct/BioGRID) [PMID 30021884, 30804502]; ZBED4 (BioGRID) [PMID 30804502]; ZBTB14 (BioGRID) [PMID 30804502].
H4C5 interacts with ZBTB17 (BioGRID) [PMID 30804502]; ZBTB20 (BioGRID) [PMID 30804502]; ZBTB39 (BioGRID) [PMID 30804502]; ZBTB44 (BioGRID) [PMID 30804502]; ZBTB7A (BioGRID) [PMID 30804502]; ZBTB7B (BioGRID) [PMID 30804502]; ZC3H11A (BioGRID) [PMID 30804502]; ZC3H13 (BioGRID) [PMID 30804502]; ZC3H14 (BioGRID) [PMID 30804502]; ZC3H18 (IntAct/BioGRID) [PMID 29298432, 30804502]; ZC3H8 (BioGRID) [PMID 30804502]; ZC3HAV1 (BioGRID) [PMID 30804502]; ZCCHC7 (BioGRID) [PMID 30804502]; ZCCHC8 (BioGRID) [PMID 30804502]; ZFAT (BIND) [PMID 15765097]; ZFC3H1 (BioGRID) [PMID 30804502]; ZFP64 (BioGRID) [PMID 30804502]; ZFR (BioGRID) [PMID 27248496, 30804502]; ZFX (BioGRID) [PMID 30804502]; ZIC5 (BioGRID) [PMID 30804502]; ZKSCAN8 (BioGRID) [PMID 30804502]; ZMYM2 (BioGRID) [PMID 27248496, 30804502]; ZMYM3 (BioGRID) [PMID 27248496, 30804502]; ZMYM4 (BioGRID) [PMID 30804502]; ZMYND11 (BioGRID) [PMID 25593309, 35705031].
H4C5 interacts with ZMYND8 (BioGRID) [PMID 25593309, 26655721, 27248496, 30804502, 31753913]; ZNF106 (BioGRID) [PMID 30804502]; ZNF146 (BioGRID) [PMID 30804502]; ZNF148 (BioGRID) [PMID 30804502]; ZNF205 (BioGRID) [PMID 30804502]; ZNF219 (BioGRID) [PMID 30804502]; ZNF221 (BioGRID) [PMID 30804502]; ZNF276 (BioGRID) [PMID 30804502]; ZNF281 (BioGRID) [PMID 30804502]; ZNF318 (BioGRID) [PMID 30804502]; ZNF319 (BioGRID) [PMID 30804502]; ZNF326 (BioGRID) [PMID 30804502]; ZNF330 (BioGRID) [PMID 34079125]; ZNF395 (BioGRID) [PMID 30804502]; ZNF48 (BioGRID) [PMID 30804502]; ZNF512B (BioGRID) [PMID 30804502, 33961781]; ZNF598 (BioGRID) [PMID 28685749]; ZNF609 (BioGRID) [PMID 30804502]; ZNF629 (BioGRID) [PMID 30804502]; ZNF638 (BioGRID) [PMID 30804502]; ZNF644 (BioGRID) [PMID 30804502]; ZNF668 (BioGRID) [PMID 30804502]; ZNF687 (BioGRID) [PMID 30804502]; ZNF727 (BioGRID) [PMID 29104064]; ZNF740 (BioGRID) [PMID 30804502].
H4C5 interacts with ZNF768 (BioGRID) [PMID 30804502]; ZNF845 (BioGRID) [PMID 30804502]; ZNHIT1 (BioGRID) [PMID 30804502]; ZRANB1 (BioGRID) [PMID 35944360]; ZSCAN21 (BioGRID) [PMID 30804502]; ZSCAN29 (BioGRID) [PMID 30804502]; ZSCAN30 (BioGRID) [PMID 30804502]; ZSCAN5A (BioGRID) [PMID 30804502]; ZYX (BioGRID) [PMID 22863883]; ZZZ3 (BioGRID) [PMID 30804502].
H4C5 is affected by double-stranded DNA (IntAct) [PMID 14681455, 20498094, 21812398, 24311584, 26694698]; double-stranded DNA fragment (IntAct) [PMID 14681455, 18097444, 23324462].
H4C5 is in a complex with ASF1A (CORUM) [PMID 14718166, 22407294]; ASF1B (CORUM) [PMID 14718166]; CALM1 (CORUM) [PMID 16522924]; CALM2 (CORUM) [PMID 16522924]; CALM3 (CORUM) [PMID 16522924]; CALR (CORUM) [PMID 16522924]; CDAN1 (CORUM) [PMID 22407294]; CENPA (IntAct/CORUM) [PMID 14681455, 18097444, 21478274, 23324462, 27499292]; CENPB (CORUM) [PMID 27499292]; CENPC (CORUM) [PMID 27499292]; CENPH (CORUM) [PMID 27499292]; CENPI (CORUM) [PMID 27499292]; CENPL (CORUM) [PMID 27499292]; CENPN (CORUM) [PMID 27499292]; CENPT (CORUM) [PMID 27499292]; CHAF1A (CORUM) [PMID 14718166]; CHAF1B (CORUM) [PMID 14718166]; CREBBP (CORUM) [PMID 15607978]; DNTT (CORUM) [PMID 12786946]; DNTTIP2 (CORUM) [PMID 12786946]; EIF3L (CORUM) [PMID 16522924]; H2AC1 (CORUM) [PMID 27499292]; H2AC20 (CORUM) [PMID 12786946]; H2AC4 (IntAct) [PMID 14681455, 18097444, 20498094, 21812398, 23324462, 26694698]; H2AC8 (IntAct) [PMID 14681455, 18097444, 20498094, 21812398, 23324462, 26694698].
H4C5 is in a complex with H2AX (CORUM) [PMID 16522924]; H2AZ1 (IntAct) [PMID 14681455, 24311584]; H2AZ2 (IntAct) [PMID 14681455, 24311584]; H2BC11 (IntAct) [PMID 14681455, 18097444, 20498094, 21812398, 23324462, 24311584 and 1 more]; H2BC14 (CORUM) [PMID 16522924]; H2BC21 (CORUM) [PMID 12786946]; H2BC26 (CORUM) [PMID 16522924]; H2BC3 (CORUM) [PMID 16522924, 27499292]; H3-3A (CORUM) [PMID 14718166]; H3-3B (CORUM) [PMID 14718166]; H3-4 (IntAct) [PMID 14681455, 20498094]; H3C1 (IntAct/CORUM) [PMID 12786946, 14681455, 14718166, 15607978, 21812398, 22407294 and 2 more]; H3C10 (IntAct/CORUM) [PMID 12786946, 14681455, 14718166, 15607978, 21812398, 22407294 and 2 more]; H3C11 (IntAct/CORUM) [PMID 12786946, 14681455, 14718166, 15607978, 21812398, 22407294 and 2 more]; H3C12 (IntAct/CORUM) [PMID 12786946, 14681455, 14718166, 15607978, 21812398, 22407294 and 2 more]; H3C13 (IntAct) [PMID 14681455, 26694698]; H3C14 (IntAct) [PMID 14681455, 26694698]; H3C15 (IntAct) [PMID 14681455, 26694698]; H3C2 (IntAct/CORUM) [PMID 12786946, 14681455, 14718166, 15607978, 21812398, 22407294 and 2 more]; H3C3 (IntAct/CORUM) [PMID 12786946, 14681455, 14718166, 15607978, 21812398, 22407294 and 2 more]; H3C4 (IntAct/CORUM) [PMID 12786946, 14681455, 14718166, 15607978, 21812398, 22407294 and 2 more]; H3C6 (IntAct/CORUM) [PMID 12786946, 14681455, 14718166, 15607978, 21812398, 22407294 and 2 more]; H3C7 (IntAct/CORUM) [PMID 12786946, 14681455, 14718166, 15607978, 21812398, 22407294 and 2 more]; H3C8 (IntAct/CORUM) [PMID 12786946, 14681455, 14718166, 15607978, 21812398, 22407294 and 2 more]; HAT1 (CORUM) [PMID 14718166].
H4C5 is in a complex with HES1 (CORUM) [PMID 15607978]; HIRA (CORUM) [PMID 14718166]; HJURP (CORUM) [PMID 21478274, 27499292]; HNRNPR (CORUM) [PMID 16522924]; HSPA5 (CORUM) [PMID 16522924]; IPO4 (CORUM) [PMID 14718166, 22407294]; KAT2B (CORUM) [PMID 15607978]; MCM2 (CORUM) [PMID 26186914]; NASP (CORUM) [PMID 14718166]; NONO (CORUM) [PMID 15607978]; NPM1 (CORUM) [PMID 16522924]; PABPC1 (CORUM) [PMID 16522924]; PARP1 (CORUM) [PMID 15607978]; POLR2A (CORUM) [PMID 15607978]; PTCD3 (CORUM) [PMID 16522924]; RBBP4 (CORUM) [PMID 14718166]; RSF1 (CORUM) [PMID 27499292]; SRC (CORUM) [PMID 15607978]; SRSF1 (CORUM) [PMID 26186914]; SSB (CORUM) [PMID 16522924]; SSRP1 (CORUM) [PMID 16522924, 27499292]; SUPT16H (CORUM) [PMID 16522924, 27499292]; YBX3 (CORUM) [PMID 16522924].